Gene list: Cholesteatoma
Species: Homo sapiens
Database: Enrichr library DisGeNET
Set type: genes associated with a disease
Resource: https://www.disgenet.org

Genes (22):
- S100A1 (S100 calcium binding protein A1)
- CLDN1 (claudin 1)
- EYA1 (EYA transcriptional coactivator and phosphatase 1)
- SSRP1 (structure specific recognition protein 1)
- CTSD (cathepsin D)
- MAPK3 (mitogen-activated protein kinase 3)
- CDKN1A (cyclin dependent kinase inhibitor 1A)
- HMGB1 (high mobility group box 1)
- HGF (hepatocyte growth factor)
- VEGFA (vascular endothelial growth factor A)
- TGFB1 (transforming growth factor beta 1)
- FGF2 (fibroblast growth factor 2)
- MARVELD2 (MARVEL domain containing 2)
- SIX1 (SIX homeobox 1)
- CTSK (cathepsin K)
- MAPK1 (mitogen-activated protein kinase 1)
- CTSL (cathepsin L)
- TNF (tumor necrosis factor)
- CLDN3 (claudin 3)
- HBEGF (heparin binding EGF like growth factor)
- IL1B (interleukin 1 beta)
- EREG (epiregulin)
